GO Molecular Function Annotations 2025
Organism: Homo sapiens
Source: Harmonizome
curated annotations of genes with molecular functions

deubiquitinase activator activity: DMWD, TANK, TGFB1, VCP, WDR20, WDR48
  Increases the activity of deubiquitinase, an enzyme that catalyzes the hydrolysis of various forms of polymeric ubiquitin sequences. (Gene Ontology, GO_0035800)
dihydroorotate dehydrogenase activity: DHODH
  Catalysis of the reaction: (S)-dihydroorotate + A = AH(2) + orotate. (Gene Ontology, GO_0004152)
mRNA N-acetyltransferase activity: NAT10
tyrosinase activity: TYR, TYRP1
histone decrotonylase activity: HDAC1, HDAC2, HDAC3, HDAC8, SIRT1
CDP-glycerol diphosphatase activity: ADPRM
  Catalysis of the reaction: CDP-glycerol + H(2)O = sn-glycerol 3-phosphate + CMP + 2 H(+). (Gene Ontology, GO_0047734)
deoxycytidyl transferase activity: REV1
  Catalysis of the insertion of a dCMP residue opposite a template abasic site in DNA. (Gene Ontology, GO_0017125)
alpha-1B adrenergic receptor binding: ADRA2A
  Interacting selectively and non-covalently with an alpha-1B adrenergic receptor. (Gene Ontology, GO_0031692)
glucuronoside transmembrane transporter activity: ABCC3
A2A adenosine receptor binding: NECAB2
  Interacting selectively and non-covalently with an A2A adenosine receptor. (Gene Ontology, GO_0031687)
dimethylargininase activity: DDAH1, DDAH2
  Catalysis of the reaction: N(G),N(G)-dimethyl-L-arginine + H2O = dimethylamine + L-citrulline. (Gene Ontology, GO_0016403)
ethanolamine transmembrane transporter activity: FLVCR1, FLVCR2, SLC44A1, SLC44A2
sphingomyelin phosphodiesterase activator activity: STX4
  Increases the activity of the enzyme sphingomyelin phosphodiesterase. (Gene Ontology, GO_0016230)
8-oxo-GDP phosphatase activity: NUDT18
  Catalysis of the reaction 8-oxo-GDP + H2O = 8-oxo-GMP + phosphate. (Gene Ontology, GO_0044716)
histone crotonyltransferase activity: EP300
C-rich strand telomeric DNA binding: NABP2
inorganic triphosphate phosphatase activity: RNGTT
histone H3K14ac reader activity: BRD7, DPF2
mRNA 5'-diphosphatase activity: DXO
lactate:proton symporter activity: SLC16A1, SLC16A3
phosphogluconate dehydrogenase (decarboxylating) activity: PHGDH
  Catalysis of the reaction: 6-phospho-D-gluconate + NADP+ = D-ribulose 5-phosphate + CO2 + NADPH + H+. (Gene Ontology, GO_0004616)
isoursodeoxycholate 7-beta-dehydrogenase (NAD+) activity: HSD17B10
high-affinity IgG receptor activity: FCGR1A
UDP-sugar diphosphatase activity: NUDT14, NUDT22
  Catalysis of the reaction: UDP-sugar + H2O = UMP + sugar 1-phosphate. (Gene Ontology, GO_0008768)
proline dehydrogenase activity: PRODH, PRODH2
  Catalysis of the reaction: L-proline + acceptor = (S)-1-pyrroline-5-carboxylate + reduced acceptor. (Gene Ontology, GO_0004657)
carbohydrate phosphatase activity: NHLRC1
  Catalysis of the reaction: carbohydrate phosphate + H2O = carbohydrate + phosphate. (Gene Ontology, GO_0019203)
phosphocholine phosphatase activity: PHOSPHO1
  Catalysis of the reaction: choline phosphate + H2O = choline + phosphate. (Gene Ontology, GO_0052731)
elongation factor-2 kinase activity: EEF2K
poly-ADP-D-ribose modification-dependent protein binding: CGAS, CHD1L, HTATSF1, MACROH2A1, PARP2
beta1-adrenergic receptor activity: ADRB1
  Combining with epinephrine or norepinephrine to initiate a change in cell activity via activation of a G protein, with pharmacological characteristics of beta1-adrenergic receptors. (Gene Ontology, GO_0004940)
